# intracellular cyclic nucleotide activated cation channel complex

Organism: Canis lupus familiaris
Source: Gene Ontology annotations
Aspect: cellular component
Evidence codes: IBA biological aspect of ancestor; IEA electronic annotation

A protein complex that forms a transmembrane channel through which cations ions may pass in response to an intracellular cyclic nucleotide binding to the channel complex or one of its constituent parts.

Genes annotated directly (2):
- CNGA3 (cyclic nucleotide gated channel subunit alpha 3): part of, IEA
- CNGA1 (cyclic nucleotide gated channel subunit alpha 1): part of, IEA; IBA

Genes annotated directly: part of, IBA; IEA (4):
- CNGA2 (cyclic nucleotide gated channel subunit alpha 2)
- CNGA4 (cyclic nucleotide gated channel subunit alpha 4)
- CNGB1 (cyclic nucleotide gated channel subunit beta 1)
- CNGB3 (cyclic nucleotide gated channel subunit beta 3)

Identifier: GO:0017071
Parent terms: is a cation channel complex
